PMC4264052-mmc3.xls-UP In organoids-Unnamed 11
Homo sapiens, Enrichr library Rummagene signatures

Study: PMC4264052
Set type: gene sets mined from supplementary tables of open-access papers
Resource: https://rummagene.com/

Labelled up (36):
GYPC, NOX4, PGLYRP1, SCARA3, LRRC8A, NES, LOXL1, RARB, LOX, CLIC6, VEGFC, SLC15A2, STRA6, FMNL3, LEMD1, LMCD1, TMEM176A, CPQ, RBPMS, CTSZ, SPARC, RAMP1, SMPDL3A, FSTL1, FMO1,
LRG1, TGM2, GPR176, COTL1, PCDH9, EFEMP2, FGF1, AEBP1, LBP, IGFBP4, CAMK2N1
